Organism: Homo sapiens
Source: KEA3, STRING library
Content: functional partners from STRING

Associated proteins (488):
A1BG-AS1 AASS ABCC3 ABO ABTB2 ABTB3 ACSS3 ADAMTS20 AJUBA AKT1 AKT2 AKT3 AMOTL2 ANK2 ANK3 ANKRD1 AP1M1 AP1M2 APP ARHGAP29 ARHGAP35 ARHGAP5 ARHGEF17 ARHGEF25 ARHGEF5
ARID5A ARMCX1 ATIC ATM AURKA AURKB AURKC BAG1 BAG2 BCL2L11 BCL2L2 BEX1 BNIPL BRD10 BRSK1 BRSK2 BTRC C12orf75 C1orf115 CAB39 CACNA2D1 CADM2 CAMK1G CAMK2A CAMK2G
CAMKK2 CAP2 CASP6 CCDC13 CCN2 CCNB1 CCND1 CCND2 CDC42BPA CDH2 CDIP1 CDK1 CDK14 CDK15 CDK16 CDK17 CDK18 CDK2 CDK3 CDK4 CDK6 CDK9 CDKL1 CDKL2 CDKL4
CDKN1A CECR2 CHEK1 CHIC2 CHN1 CIDEA CLASP2 CLIP3 CLSPN CMTM8 CNN3 COL11A1 COL4A1 COL4A2 COL4A5 COL4A6 COL5A2 COPS5 COPZ2 CORO2B CPE CREB3L3 CRY1 CRY2 CRYAB
CSNK2A2 CSPG4 CTNNA3 CUL1 DAPK3 DCLK1 DCLK2 DDAH1 DDIT4L DEPTOR DHX9 DIPK1C DIXDC1 DKK1 DKK3 DNAJB4 DUSP14 DYRK1B EDIL3 EEF1A2 EFNA5 EGFLAM EGFR EGLN3 EIF4EBP1
ELOVL4 ENC1 EPB41L1 EPHA5 FAM107A FAM131B FBXO5 FBXW11 FERMT1 FERMT2 FGF1 FGFR1 FGFR2 FGFR3 FHL2 FKBP8 FLII FLT3 FMO6P FN3K FOXC1 FOXC2 FOXF2 FRAS1 FREM2
FREM3 FSD1 FSTL1 FUBP3 FYN G0S2 GALNT15 GALNT7 GALNTL6 GAPDH GBGT1 GJA1 GLDC GLS2 GPR65 GPRC5B GREB1L GRIK4 GRM2 GYS2 HECW1 HIPK4 HMCN1 HMCN2 HSF1
HSPA12A HSPA4 HSPB7 HSPB8 HSPG2 ICE2 IER5L IKZF3 IRAK4 ITGA5 ITGA8 ITGAV ITGB7 IVNS1ABP JPH1 JPH2 JPH3 KCNH1 KCNH7 KCNJ9 KCNK18 KCNMA1 KDR KIF5C KIT
KLC2 KLHL30 KRAS KRT77 KRT81 LASP1 LATS1 LENG1 LHFPL6 LHX2 LIMCH1 LIMS1 LIN7C LMO7 LOC102724560 LPP LRRC15 LRRC36 LRRC8C LRRC8D LRRFIP2 LRRK2 LYN LYPLAL1 MAF
MAFB MAGI1 MAP1B MAP2 MAP2K1 MAP2K2 MAP2K3 MAP2K5 MAP2K6 MAP3K13 MAP3K8 MAP3K9 MAPK1 MAPK10 MAPK11 MAPK12 MAPK13 MAPK14 MAPK15 MAPK3 MAPK8 MAPK9 MAPKAPK2 MAPKAPK3 MAPRE3
MAPT MARK1 MARK2 MARK3 MARK4 MBNL2 MCFD2 MDFIC MELK MICAL2 MKNK2 MMP14 MMP2 MMP9 MOS MPDZ MPP2 MPZL2 MPZL3 MSANTD3 MSMP MTCL1 MTOR MTR MTSS1
MTSS2 MYBPC2 MYC MYL1 MYL2 MYL9 MYLK MYLK4 MYO16 NAV2 NCS1 NEBL NEK3 NEK6 NINL NOCT NOS1AP NPDC1 NPRL3 NPTX1 NTM OBSCN OGFRL1 OPCML PAFAH2
PAK1 PAK3 PALLD PARP9 PARVA PAWR PCLO PCNT PDGFRA PDGFRB PDIK1L PEAR1 PERP PFN2 PGAM1 PGAM4 PGAM5 PHACTR3 PIERCE1 PIM3 PIP4K2B PKMYT1 PLEKHG4B PLK1 PLPPR1
PMEPA1 PNCK POPDC3 PPFIBP1 PPFIBP2 PPP1CB PPP1CC PPP1R12A PPP1R12B PPP1R12C PRICKLE2 PRKAA1 PRKAA2 PRKAB1 PRKACA PRKACB PRKACG PRKX PSD PSKH2 PTEN PTGR1 PTK2 RAB22A RAB3B
RAI14 RASSF8 RBFOX2 RBM24 RHOB RIC8A RIC8B RICTOR RIOK3 RIPK3 RNF111 RNF144B RNF180 RPL13A RPS6KB1 RPS6KB2 RPTOR RRAD RRAGD RSPO3 RSU1 RUSC2 RYR2 SAE1 SALL1
SALL2 SAV1 SCFD2 SEC11C SEMA3A SESN1 SGCE SGK1 SGK2 SGK3 SH3BGRL2 SH3D19 SIK1 SIK2 SIK3 SINHCAF SKIL SKP1 SLC16A9 SLC23A1 SLC23A2 SLC23A3 SLC6A1 SLC8A1 SLC8A2
SLK SMARCA1 SMC4 SNAI2 SNPH SNRK SNX32 SNX5 SNX6 SORBS2 SORCS2 SOWAHB SPARC SPARCL1 SPEG SPOCK1 SPOCK3 SRC SRCIN1 SRPK2 SRRM2 STAB1 STAB2 STAMBP STAMBPL1
STEAP1 STK11 STK17A STK17B STK24 STK25 STK26 STK3 STK32A STK32B STK38L STK4 STOML1 STRADA SYNE2 TAOK1 TBC1D1 TBC1D30 TCEAL3 TCEAL6 TEAD1 TEN1-CDK3 TENM3 TJP1 TLN2
TMEM150B TMEM176B TMEM47 TMEM71 TMEM88 TOLLIP TOM1L1 TOP3B TP53 TP53BP2 TRA2A TRIM21 TRIM69 TRIP6 TSC2 TSPAN11 UACA UBE2O UCHL1 UCHL5 UNC13A UNC13B UQCC1 USP11 USP14
USP15 USP20 USP28 USP4 USP9X VAMP5 VCL WDR45B WFIKKN2 XPNPEP2 XRN1 YAP1 ZYX

Kinase: NUAK1 (NUAK family kinase 1)
